Organism: Mus musculus
Source: Gene Ontology annotations
Aspect: cellular component
Evidence codes: IEA electronic annotation; ISO sequence orthology

Genes annotated directly (1):
- Khdrbs1 (KH domain containing, RNA binding, signal transduction associated 1): part of, ISO; IEA

GO term: Grb2-Sos complex
A protein complex that contains Grb2 and the guanine nucleotide exchange factor Sos (or an ortholog thereof, such as mSos1), and is involved in linking EGFR activation to the p21-Ras pathway.
Identifier: GO:0070618
Parent terms: is a plasma membrane protein complex
